PQBP1
Homo sapiens, miEAA, miRTarBase mature

microRNAs (4):
- hsa-miR-1-3p
- hsa-miR-149-5p
- hsa-miR-26b-5p
- hsa-miR-615-3p
